# nephric duct formation

Organism: Macaca mulatta
Source: Gene Ontology annotations
Aspect: biological process
Evidence codes: IEA electronic annotation

The developmental process pertaining to the initial formation of a nephric duct. A nephric duct is a tube that drains a primitive kidney.

Genes annotated directly (2):
- BMP4 (bone morphogenetic protein 4): involved in, IEA
- GATA3 (GATA binding protein 3): involved in, IEA

Identifier: GO:0072179
Parent terms: is a epithelial tube formation; part of nephric duct morphogenesis
